convergent extension (GO:0060026)
Danio rerio, FishEnrichr library GO Biological Process 2018

Set type: genes annotated to a Gene Ontology biological process

Genes (51):
- tpbg1b (trophoblast glycoprotein 1b)
- csk (C-terminal Src kinase)
- appa (amyloid beta precursor protein a)
- ptenb (phosphatase and tensin homolog B)
- tmem237b (transmembrane protein 237b)
- lats1 (large tumor suppressor kinase 1)
- pfn1 (profilin 1)
- wnt3a (wingless-type MMTV integration site family, member 3A)
- porcn (porcupine O-acyltransferase)
- ctnnb1 (catenin beta 1)
- cops6 (COP9 signalosome subunit 6)
- ptpn11a (protein tyrosine phosphatase non-receptor type 11a)
- tbxta (T-box transcription factor Ta)
- mpzl1l (myelin protein zero-like 1 like)
- lats2 (large tumor suppressor kinase 2)
- kdm6a (lysine demethylase 6A)
- mcamb (melanoma cell adhesion molecule b)
- ctnnb2 (catenin, beta 2)
- ptk7b (protein tyrosine kinase 7b)
- bcl2l16 (BCL2 like 16)
- swap70b (switching B cell complex subunit SWAP70b)
- bbs12 (Bardet-Biedl syndrome 12)
- bbs10 (Bardet-Biedl syndrome 10)
- ppp1r12a (protein phosphatase 1, regulatory subunit 12A)
- hdac1 (histone deacetylase 1)
- rack1 (receptor for activated C kinase 1)
- dvl2 (dishevelled segment polarity protein 2)
- eaf2 (ELL associated factor 2)
- fzd2 (frizzled class receptor 2)
- tbx16 (T-box transcription factor 16)
- ier2a (immediate early response 2a)
- akap12b (A-kinase anchoring protein 12b)
- tnika (TRAF2 and NCK interacting kinase a)
- ptpra (protein tyrosine phosphatase receptor type A)
- rap1b (RAP1B, member of RAS oncogene family)
- desi2 (desumoylating isopeptidase 2)
- dnm2a (dynamin 2a)
- marcksb (myristoylated alanine-rich protein kinase C substrate b)
- tdgf1 (teratocarcinoma-derived growth factor 1)
- tab2 (TGF-beta activated kinase 1 (MAP3K7) binding protein 2)
- prmt1 (protein arginine methyltransferase 1)
- tdp2b (tyrosyl-DNA phosphodiesterase 2b)
- ryk (receptor like tyrosine kinase)
- tmem237a (transmembrane protein 237a)
- nphp4 (nephronophthisis 4)
- scrib (scribble planar cell polarity protein)
- ror2 (receptor tyrosine kinase-like orphan receptor 2)
- bbs1 (Bardet-Biedl syndrome 1)
- eaf1 (ELL associated factor 1)
- yes1 (YES proto-oncogene 1, Src family tyrosine kinase)
- nphp3 (nephronophthisis 3)
